# RNA polymerase core enzyme binding

Organism: Candidozyma auris
Source: Gene Ontology annotations
Aspect: molecular function
Evidence codes: IEA electronic annotation

Binding to an RNA polymerase core enzyme, containing a specific subunit composition defined as the core enzyme.

Genes annotated directly (1):
- B9J08_001865: enables, IEA

Further genes annotated to more specific terms (5):
- B9J08_000979
- B9J08_004874
- B9J08_002281
- B9J08_003182
- B9J08_001261

Identifier: GO:0043175
Parent terms: is a RNA polymerase binding
Child terms with annotated genes: RNA polymerase II complex binding (5)
